# mucosa-associated lymphoid tissue development

Organism: Rattus norvegicus
Source: Gene Ontology annotations
Aspect: biological process
Evidence codes: ISO sequence orthology

The process whose specific outcome is the progression of mucosal-associated lymphoid tissue over time, from its formation to the mature structure. Mucosal-associated lymphoid tissue is typically found as nodules associated with mucosal epithelia with distinct internal structures including B- and T-zones for the activation of lymphocytes.

Genes annotated directly (2):
- Rorc (RAR-related orphan receptor C): acts upstream of or within, ISO
- Nkx2-3 (NK2 homeobox 3): acts upstream of or within, ISO

Further genes annotated to more specific terms (10):
- Ada (adenosine deaminase)
- Artn (artemin)
- Cacnb4 (calcium voltage-gated channel auxiliary subunit beta 4)
- Id2 (inhibitor of DNA binding 2)
- Ikzf1 (IKAROS family zinc finger 1)
- Ret (ret proto-oncogene)
- Stat5a (signal transducer and activator of transcription 5A)
- Stat5b (signal transducer and activator of transcription 5B)
- Tcf3 (transcription factor 3)
- Tox (thymocyte selection-associated high mobility group box)

Identifier: GO:0048537
Synonyms: mucosal-associated lymphoid tissue development
Parent terms: is a tissue development; is a hematopoietic or lymphoid organ development
Child terms with annotated genes: Peyer's patch development (12)
